miRNA processing
Arabidopsis thaliana, Gene Ontology annotations

A process leading to the generation of a functional miRNA. Includes the cleavage of stem-loop RNA precursors into microRNAs (miRNAs). miRNAs are a class of small RNAs that primarily silence genes by blocking the translation of mRNA transcripts into protein, or by increasing the degradation of non-protein-coding RNA transcripts.

Identifier: GO:0035196
Synonyms: gene silencing by miRNA, production of miRNAs; microRNA biogenesis; microRNA processing; microRNA-mediated gene silencing, production of microRNAs; miRNA maturation; miRNA-mediated gene silencing, production of miRNAs
Parent terms: is a regulatory ncRNA processing
Child terms with annotated genes: primary miRNA processing (9); pre-miRNA processing (3); pre-miRNA 3'-end processing (2)
Aspect: biological process
Evidence codes: IBA biological aspect of ancestor; IDA direct assay; IEA electronic annotation; IMP mutant phenotype

Genes annotated directly (18):
- AT2G22370 (mediator of RNA polymerase II transcription subunit): acts upstream of or within, IMP PMID:21252857
- AT2G33730 (P-loop containing nucleoside triphosphate hydrolases superfamily protein): acts upstream of or within, IMP PMID:29982637
- DDL (SMAD/FHA domain-containing protein): acts upstream of or within, IDA PMID:18632581; IMP PMID:18632581
- DRB4 (double-stranded-RNA-binding protein 4): acts upstream of or within, IMP PMID:21700726 | involved in, IBA
- AT5G20170 (RNA polymerase II transcription mediator): acts upstream of or within, IMP PMID:21252857
- XCT (XAP5 family protein): acts upstream of or within, IMP PMID:25770820
- HEN1 (double-stranded RNA binding protein-related / DsRBD protein-like protein): acts upstream of or within, IMP PMID:12747833
- AT2G28230 (TATA-binding related factor (TRF) of subunit 20 of Mediator complex): acts upstream of or within, IMP PMID:21252857
- HYL1 (dsRNA-binding domain-like superfamily protein): acts upstream of or within, IMP PMID:14972688
- SIC (hydroxyproline-rich glycoprotein family protein): acts upstream of or within, IMP PMID:23071326 | involved in, IEA; IBA
- NRPB2 (DNA-directed RNA polymerase family protein): acts upstream of or within, IMP PMID:21252857
- DRB5 (dsRNA-binding protein 5): involved in, IBA
- DRB3 (dsRNA-binding protein 3): involved in, IBA
- THO2 (THO2): acts upstream of or within, IMP PMID:25976549
- TGH (SWAP (Suppressor-of-White-APricot)/surp domain-containing protein): acts upstream of or within, IMP PMID:22802657
- DCL1 (dicer-like 1): involved in, IEA
- AT1G20920 (P-loop containing nucleoside triphosphate hydrolases superfamily protein): involved in, IMP PMID:37415266
- DRB2 (dsRNA-binding protein 2): acts upstream of or within, IMP PMID:21700726 | involved in, IBA

Shown not to apply (2):
- AGO7 (Argonaute family protein): involved in, IMP PMID:16682356
- RDR6 (RNA-dependent RNA polymerase 6): involved in, IMP PMID:16682356

Further genes annotated to more specific terms (10):
ABH1, AT1G20410, AT2G30350, CBP20, EMB3011, RCF3, RS40, RS41, SDN1, SE
